# USF1 MYOCYTE MM9

Organism: Mus musculus (genes given as human orthologs)
Source: ChEA3, ENCODE ChIP-seq library
Content: genes bound by the factor in one ENCODE ChIP-seq experiment

Putative targets (1727):
AARS1, AATF, ABCA1, ABCB6, ABCF1, ABHD10, ABHD11, ABRACL, ACAA2, ACAP2, ACAT1, ACD, ACOT6, ACOX1, ACSF2, ACTA2, ACTG1, ACTN1, ACY1, ADAM10, ADAMTS6, ADAR, ADCK1, ADCY7, ADH5,
ADHFE1, ADNP, ADNP2, AFDN, AFF4, AFG1L, AGTRAP, AHCYL2, AHR, AIP, AK8, AKAP10, AKAP11, AKT1S1, ALAD, ALDH1L2, ALDH2, ALDH3A2, ALDH6A1, ALG1, ALG3, ALKBH5, ALKBH7, ALOXE3, AMDHD2,
AMMECR1L, AMPD2, ANAPC13, ANAPC15, ANGPT1, ANGPTL2, ANKHD1, ANKRD12, ANKRD16, ANLN, ANXA5, ANXA6, AP1G1, AP1S2, AP2M1, AP3D1, AP4M1, AP5S1, AP5Z1, APEX1, APP, AQP5, ARAP1, ARF4, ARF6,
ARFGEF2, ARFRP1, ARGLU1, ARHGAP1, ARHGAP12, ARHGAP23, ARHGAP35, ARHGEF10, ARL2, ARL5B, ARL8B, ARMC1, ARMC9, ARMCX1, ARMCX2, ARMCX3, ARMCX6, ARPC5, ART3, ARV1, ASB2, ASPSCR1, ASXL2, ATF1, ATF2,
ATF4, ATF6B, ATF7IP, ATG10, ATG14, ATG2B, ATG3, ATG5, ATIC, ATM, ATOSA, ATP13A3, ATP2B1, ATP5F1A, ATP5MC1, ATP5MG, ATP5PB, ATP6V0B, ATP6V0C, ATP6V0D1, ATP6V0E1, ATP6V1A, ATP6V1C1, ATP6V1D, ATP6V1F,
ATP6V1G1, ATP6V1H, ATP7A, ATP8B3, ATPAF2, ATRAID, ATXN2, ATXN3, AURKA, AVL9, AVPI1, B3GALT6, B3GAT3, B3GNT9, B9D1, BABAM2, BAG2, BAX, BBS7, BBS9, BCAS2, BCAS3, BCCIP, BCKDHA, BCL6,
BCL7C, BCS1L, BDH2, BHLHE40, BLM, BLNK, BLOC1S1, BLOC1S3, BMP2K, BNIP1, BNIP3L, BPTF, BRAT1, BRCA1, BRD2, BRF2, BSG, BST2, BTBD7, BTBD8, BTF3L4, C1QBP, C1QTNF2, C1QTNF6, CACUL1,
CALCOCO1, CALR, CAMK2D, CAMKK1, CAMTA1, CAND1, CANX, CAP1, CAPN10, CARF, CBX5, CBX6, CC2D1B, CCAR1, CCDC126, CCDC142, CCDC150, CCDC163, CCDC167, CCDC22, CCDC43, CCDC47, CCDC61, CCDC86, CCDC9,
CCDC91, CCM2, CCN4, CCNG2, CCNH, CCNK, CCNT1, CCNYL1, CCT3, CD164, CD2BP2, CD63, CDC25A, CDCA2, CDIP1, CDK20, CDK4, CDK5RAP3, CDK7, CDKN2C, CDV3, CEBPZ, CELF1, CENPC, CENPP,
CEP120, CEP164, CEP57, CEP63, CEP95, CEP97, CERS6, CETN3, CFAP20, CFAP52, CFAP57, CFDP1, CFLAR, CHAC1, CHAF1A, CHAF1B, CHCHD1, CHCHD3, CHCHD4, CHEK2, CHIC1, CHID1, CHIT1, CHM, CHPF2,
CHRNA1, CHSY1, CIAO1, CIB1, CISD2, CLCA1, CLCN6, CLCN7, CLN3, CLN5, CLNS1A, CLPP, CLTA, CLTC, CLUH, CMIP, CMTM3, CNBD2, CNDP2, CNKSR3, CNNM2, CNOT1, CNOT4, CNPPD1, CNPY2,
CNPY3, CNR1, COA7, COMMD10, COMMD3, COMMD4, COMMD8, COMMD9, COMTD1, COPRS, COPS7A, COPZ1, COQ10B, COQ4, COQ7, COQ8A, CORO1B, CORO7, COX5A, CPEB2, CPQ, CPSF3, CPT1A, CRAT, CREBRF,
CRY1, CS, CSF1, CSTB, CSTF1, CTDP1, CTIF, CTNNA3, CTNS, CTSA, CTSB, CTSD, CUEDC2, CUL3, CUL5, CUTA, CWC25, CWF19L2, CXCL1, CYP27A1, CYTH3, CYTIP, DACT3, DAZAP1, DAZAP2,
DBI, DBP, DCAF11, DCAF13, DCAF7, DCLK1, DCPS, DCTN2, DCTN4, DCUN1D1, DCXR, DDIT3, DDT, DDX11, DDX39A, DDX39B, DDX3X, DDX42, DDX5, DDX55, DDX56, DEGS1, DENND6A, DEPDC1, DEPDC1B,
DEPDC7, DERL1, DERL2, DGAT1, DGAT2, DHPS, DHX29, DHX33, DHX35, DHX9, DIP2B, DLEU2, DLG1, DLX2, DMAC2, DNAAF1, DNAAF10, DNAAF19, DNAJB11, DNAJB9, DNAJC13, DNAJC16, DNAJC27, DNAJC8, DNPEP,
DNPH1, DOHH, DOK4, DOLK, DPAGT1, DPH1, DPH3, DPH5, DPM2, DPP7, DRC3, DRG2, DSN1, DTNBP1, DTX3, DTX3L, DTYMK, DUSP1, DUSP18, DUSP3, DUSP4, DUSP7, DVL2, DYM, DYNC1H1,
DYNLT2B, DYRK1A, DYRK1B, E2F1, E2F3, EAF2, EARS2, EBNA1BP2, ECE2, EDA2R, EEF1G, EEF2, EEF2K, EFTUD2, EGLN2, EGR2, EHMT2, EIF1, EIF2A, EIF2B5, EIF2S1, EIF3A, EIF3B, EIF3F, EIF4A1,
EIF4B, EIF4E, EIF4G1, EIF4H, EIF5A, EIF5A2, EIF5B, ELK1, ELMOD2, ELOVL4, ELOVL5, EME1, EML4, EN1, ENC1, ENKUR, ENOPH1, ENOX2, ENTPD4, EPG5, EPHX1, EPS15L1, ERAP1, ERCC6L, ESPL1,
ESR2, ESRRA, ESYT1, ETF1, ETFDH, EXO5, EXOC1, EXOSC1, EXOSC4, EXOSC5, EXT2, EXTL2, FAABTP, FADD, FADS1, FAF1, FAHD1, FAM107B, FAM117A, FAM13B, FAM168B, FAM171B, FAM180A, FAM20C, FAM50A,
FASTKD2, FAXC, FBH1, FBL, FBXL2, FBXL5, FBXO10, FBXO25, FBXO33, FBXO5, FBXO7, FBXW4, FCGRT, FDPS, FDX2, FEN1, FHIP2A, FIG4, FKBP11, FKBP5, FKBP9, FLCN, FMR1, FN3K, FNDC3B,
FNIP1, FOXD1, FOXJ3, FOXK2, FOXM1, FOXP4, FOXRED2, FRAS1, FUBP3, FUCA2, FZD7, G6PC3, GAA, GABARAP, GADD45B, GADD45G, GALK1, GALNS, GAPDH, GAREM1, GATA4, GATB, GBA1, GCAT, GCC2,
GCSH, GDPGP1, GEM, GET3, GET4, GFUS, GGA2, GID4, GIGYF2, GIPC1, GIT2, GLA, GLB1, GLRX2, GLYR1, GMFB, GNA13, GNAI2, GNB2, GNL3, GNL3L, GNPAT, GNPDA1, GNPTG, GNS,
GOLGA2, GOLGA3, GORASP1, GOT1, GOT2, GPATCH3, GPR137C, GPR39, GPS2, GPSM2, GPX1, GRAMD2B, GRAMD4, GRN, GRPEL2, GSKIP, GSTM1, GTF2A1, GTF2F1, GTF2H1, GTF2H5, GTF2IRD1, GTF2IRD2, GTF3C6, GTPBP2,
GUCD1, GUSB, GYG1, H2AC12, H2AC25, H2AZ1, H2BC12, H4C14, HACL2, HAGH, HAUS6, HBP1, HCFC1R1, HCFC2, HDAC5, HDGF, HDLBP, HECTD3, HELQ, HERC1, HERPUD2, HEXA, HEXD, HIF1A, HJURP,
HK2, HMG20A, HMGCL, HMGN1, HMGN2, HMOX1, HNRNPA1, HNRNPA3, HNRNPD, HNRNPDL, HNRNPH2, HNRNPH3, HNRNPK, HNRNPM, HOGA1, HOOK2, HOXA1, HOXA11, HOXA11-AS, HOXA3, HOXA4, HOXA7, HOXB7, HOXC10, HOXC11,
HOXC12, HOXC13, HOXC4, HOXC5, HOXC6, HPS1, HPS3, HPS5, HPS6, HS2ST1, HSBP1, HSCB, HSD17B7, HSDL1, HSF2, HSPA12A, HSPA9, HSPBAP1, HSPH1, HYCC2, IDH1, IDUA, IER3IP1, IER5, IFI27L1,
IFI30, IFRD1, IFT88, IGF2BP2, IGF2R, IL1R2, IL3RA, ILDR2, ILF3, IMMT, IMP4, IMPDH2, INSIG1, INTS6, INTS6L, INTU, IP6K1, IPO13, IPO4, IPO7, IQGAP3, IRAK1BP1, IRAK4, IRF9, IRGM,
IRS1, IRS2, ITGB1BP1, ITGB7, JOSD1, JTB, KANSL1, KANSL1L, KAT14, KAT5, KAT6A, KAT7, KCTD9, KDM3A, KDM3B, KDM4B, KDM6A, KHDRBS1, KHK, KHSRP, KIDINS220, KIF11, KIF20B, KIF5B, KLF10,
KLF16, KLF3, KLF6, KLF9, KLHL20, KLHL22, KLHL24, KLHL28, KLHL30, KPNA6, KPNB1, KRR1, KRT80, KRTCAP2, KTN1, LACTB2, LAMA5, LAMP1, LAMTOR1, LAMTOR2, LAMTOR4, LAMTOR5, LAP3, LAPTM4A, LAPTM4B,
LARP1, LATS2, LGALS3BP, LGALS9, LGMN, LHFPL7, LIG3, LIMA1, LIN28B, LIN52, LIN54, LIPE, LIPG, LIPN, LITAF, LMBRD1, LMBRD2, LMLN, LMNB1, LMTK2, LNPK, LONP1, LONRF1, LONRF3, LPIN2,
LPIN3, LRFN4, LRIG2, LRIG3, LRPPRC, LRRC39, LRRC58, LRRC8A, LRRN4CL, LSM4, LY96, LZTFL1, LZTS2, M6PR, MAF1, MAFF, MAFG, MAGT1, MAN2C1, MANF, MAP1LC3B, MAP2K1, MAP2K2, MAP2K3, MAPK12,
MAPK3, MAPRE1, MAPRE2, MARCHF8, MARF1, MAST2, MATR3, MAX, MBD1, MBD5, MBD6, MBTD1, MCCC1, MCCC2, MCM2, MCM7, MCM8, MCOLN1, MCPH1, MCRIP1, MCTS2, MDH1B, MED11, MED13, MED17,
MED28, MEGF9, MEN1, MEPCE, METAP1, METAP1D, METTL1, METTL13, METTL17, METTL27, MEX3D, MFF, MFHAS1, MFSD1, MFSD11, MGAT1, MICU1, MIEF2, MIEN1, MINDY2, MINK1, MIR22, MIR22HG, MIR339, MIR484,
MIR5100, MIR615, MIR762, MIS12, MITD1, MITF, MKNK1, MLX, MLXIP, MMACHC, MMS19, MNT, MOB1B, MOSPD1, MPV17, MRGPRE, MRM1, MRPL2, MRPL23, MRPL27, MRPL30, MRPL36, MRPL41, MRPL43, MRPL45,
MRPS18A, MRPS18B, MRPS18C, MS4A10, MSANTD2, MSI2, MSMO1, MSTO1, MT1A, MT2A, MTCH1, MTCH2, MTDH, MTERF3, MTFR1L, MTHFD1, MTHFR, MTREX, MTSS2, MTTP, MTX3, MUL1, MVB12A, MXD3, MXD4,
MYBBP1A, MYEF2, MYL12A, MYMK, MYO9A, NAA40, NAA50, NAB2, NAGK, NAGLU, NAGPA, NANP, NAPA, NAPEPLD, NARF, NAT10, NBN, NBR1, NCEH1, NDEL1, NDUFA7, NDUFAF7, NDUFB3, NDUFS8, NEK2,
NEU1, NEURL2, NFATC3, NFKBIB, NFX1, NHP2, NIT1, NLE1, NME1, NME2, NME6, NMNAT3, NMRK2, NNT, NOL11, NOL4, NOL6, NOL8, NOP10, NOP2, NOP56, NPAT, NPM1, NPTN, NR1D1,
NR3C2, NR6A1, NRAS, NRBF2, NRDC, NSMCE2, NSUN6, NUAK2, NUCLEOLIN, NUDCD3, NUDT9, NUFIP1, NUP188, NUP50, NUP54, NUP93, NUPR1, ODAD3, ODF2, OGDHL, OGFOD2, OGFOD3, ORAI2, ORAI3, ORC4,
ORC6, ORMDL3, OSBP, OSBPL1A, OSBPL2, OSBPL8, OSGEP, OSTM1, OTOS, OTUD1, OTUD3, OXNAD1, P2RX4, PABPC1, PAICS, PAK1IP1, PANK3, PARD6A, PARP1, PARP2, PARP3, PARP6, PATL1, PAXIP1, PBDC1,
PBRM1, PBXIP1, PCBP1, PCED1A, PCGF2, PCM1, PCNA, PCYOX1L, PDCD2, PDCD2L, PDCD6IP, PDGFRB, PDK2, PDP2, PDXDC1, PDXK, PECR, PELP1, PEPD, PER1, PES1, PET117, PEX1, PEX10, PFDN2,
PGD, PGM2, PGRMC2, PHB1, PHC2, PHC3, PHF12, PHF20, PHF20L1, PI4K2A, PI4KA, PIAS2, PIAS4, PICALM, PIGP, PIKFYVE, PIP4K2C, PIP4P1, PIP5K1A, PIP5K1C, PITRM1, PITX3, PKN1, PKN2, PLA1A,
PLA2G12A, PLA2G2E, PLA2G4A, PLA2G6, PLAUR, PLBD2, PLCXD2, PLD3, PLEKHG5, PLEKHH3, PLEKHM1, PLIN2, PLTP, PMF1, PMM2, PNISR, PNO1, PNPLA7, PNPO, POGK, POGLUT1, POGLUT3, POLDIP2, POLE3, POLG,
POLR1G, POLR2H, POLR3A, POLR3C, POLR3D, POP1, POP7, PPA1, PPARGC1A, PPAT, PPCS, PPFIA4, PPM1A, PPM1L, PPP1R10, PPP1R14B, PPP1R14D, PPP1R8, PPP2R5C, PPP3R1, PPRC1, PPT1, PRCP, PRDX4, PRELID1,
PRELID3A, PRKAR1A, PRKAR2B, PRKCE, PRKCSH, PRKG1, PRMT3, PRPF3, PRPF39, PRRC2C, PRSS23, PSAP, PSENEN, PSMA4, PSMB10, PSMB3, PSMD9, PSME3, PSME3IP1, PSMG4, PTBP1, PTBP2, PTCH1, PTDSS1, PTGES2,
PTGR2, PTGS2, PTP4A1, PTPA, PTPDC1, PTPN14, PTPN23, PTPRS, PUS1, PUS7L, PYCR2, PYCR3, PYROXD1, PYURF, QDPR, QSOX2, QTGAL, QTRT1, QTRT2, R3HCC1, RAB11FIP1, RAB20, RAB21, RAB22A, RAB24,
RAB2A, RAB31, RAB34, RAB3GAP2, RAB3IL1, RAB5A, RAB5B, RABEP1, RABGAP1, RAD50, RAD51AP1, RAD51B, RAD9A, RAI14, RALB, RALBP1, RAN, RANBP2, RAPGEF3, RAPSN, RARA, RARG, RBBP4, RBBP6, RBKS,
RBM15, RBM15B, RBM19, RBM25, RBM3, RBM48, RC3H2, RCAN1, RCBTB1, RCHY1, RDH11, REEP3, RELB, REPIN1, RETREG1, RETREG2, REV1, REXO2, RFC1, RFESD, RHEB, RHEBL1, RHNO1, RHOBTB1, RIDA,
RIOK2, RLIM, RMI1, RMND1, RNASEH2B, RNASEK, RNASEL, RNF115, RNF145, RNF146, RNF181, RNF185, RNF19B, RNF40, RNFT2, RNH1, RNLS, RPA1, RPL11, RPL13A, RPL18, RPL19, RPL23, RPL23A, RPL3,
RPL30, RPL31, RPL34, RPL35, RPL8, RPLP1, RPLP2, RPP38, RPPH1, RPS11, RPS19, RPS28, RPS6KA2, RPS6KA5, RPUSD2, RPUSD4, RRAGC, RREB1, RRN3, RRP7A, RRP9, RRS1, RSPRY1, RSU1, RTF2,
RUFY1, RUNX1, RUNX3, RXYLT1, S100A10, S100A4, S100A6, SAE1, SARS1, SASH1, SBNO1, SC5D, SCAF1, SCAMP3, SCAND1, SCAP, SCAPER, SCARB2, SCARNA17, SCD5, SCFD2, SCLY, SCO2, SCRIB, SCYL1,
SDAD1, SDE2, SDF4, SEC11C, SEC23IP, SEC24A, SEC24C, SEC61A2, SEC62, SEH1L, SELENOF, SELENOK, SELENOS, SELENOW, SENP2, SENP8, SEPHS2, SEPTIN11, SEPTIN2, SERAC1, SERF2, SERINC1, SERP1, SERTAD2, SERTAD4,
SESTD1, SET, SETD3, SF3B5, SGMS1, SGO1, SGSH, SGSM2, SGTA, SHARPIN, SHISA2, SHMT1, SHPK, SIK3, SIRAL1, SIRAL2, SIRT1, SIRT2, SIRT6, SKAP2, SKP2, SLC10A3, SLC12A7, SLC16A1, SLC16A13,
SLC18A1, SLC20A1, SLC20A2, SLC23A2, SLC25A10, SLC25A14, SLC25A19, SLC25A26, SLC25A32, SLC25A33, SLC25A36, SLC25A44, SLC25A46, SLC26A11, SLC26A2, SLC30A5, SLC30A7, SLC31A2, SLC33A1, SLC33A2, SLC35A5, SLC35B1, SLC35B3, SLC35B4, SLC35E3,
SLC35E4, SLC35F6, SLC35H1, SLC36A1, SLC37A3, SLC38A1, SLC38A2, SLC38A6, SLC38A7, SLC39A10, SLC39A11, SLC39A8, SLC43A1, SLC49A4, SLC5A6, SLC61A1, SLC66A1, SLC66A2, SLC68A1, SLC6A15, SLC7A5, SLF2, SMAD2, SMAD6, SMAD7,
SMC3, SMCR8, SMIM14, SMNDC1, SMPD3, SMYD4, SNAP29, SND1, SNHG7, SNN, SNORA17A, SNORA21, SNORD104, SNORD110, SNORD42B, SNORD43, SNRNP25, SNRNP35, SNRPA, SNRPB, SNRPD3, SNX16, SNX18, SNX2, SNX32,
SNX8, SOCS2, SOCS5, SORD, SOX8, SPACA7, SPAG7, SPAG9, SPCS2, SPECC1, SPG11, SPG21, SPHK1, SPHK2, SPNS1, SPPL3, SPRED3, SPRYD4, SPRYD7, SRD5A3, SRFBP1, SRM, SRP68, SRPK2, SRSF2,
SRSF3, SSC5D, ST13, ST3GAL1, ST3GAL4, ST3GAL5, STAC3, STAM, STAM2, STAMBPL1, STARD13, STAT3, STK10, STK11IP, STK4, STMN1, STT3A, STT3B, STUB1, STX4, STX6, STX8, SUB1, SUGT1, SUMF1,
SUMO3, SUPV3L1, SURF1, SURF2, SUZ12, SWAP70, SWI5, SWSAP1, SYNJ1, SYNRG, SYPL1, SYT13, TADA1, TAF12, TAF6L, TAF8, TAGLN2, TANC2, TANK, TARS1, TASP1, TATDN2, TBC1D13, TBC1D15, TBC1D17,
TBC1D20, TBC1D24, TBC1D25, TBC1D5, TBCCD1, TBCEL, TBK1, TBL2, TBPL1, TCEAL1, TCEAL7, TCEAL8, TCEAL9, TCERG1, TCN2, TCOF1, TCP11L2, TDG, TEF, TELO2, TEN1, TESK2, TEX10, TEX2, TFAP4,
THAP6, THNSL1, THOC6, THRAP3, THUMPD2, THUMPD3, TICAM1, TIGD2, TIMM10, TIMM44, TIMM9, TLCD3A, TLE3, TLR4, TLR6, TM7SF3, TM9SF4, TMA16, TMC6, TMCO4, TMED10, TMED2, TMEFF2, TMEM11, TMEM126A,
TMEM126B, TMEM127, TMEM131, TMEM132A, TMEM134, TMEM144, TMEM147, TMEM169, TMEM185B, TMEM186, TMEM192, TMEM256, TMEM258, TMEM33, TMEM38B, TMEM43, TMEM47, TMEM86A, TMEM9, TMEM97, TMPPE, TMPRSS9, TMUB1, TNFAIP3, TNK2,
TNPO1, TNPO2, TNRC6C, TOB2, TOGARAM1, TOM1, TOM1L2, TOMM20, TOP1, TOP1MT, TOP3A, TOPORS, TPP1, TPP2, TPRKB, TPST2, TRAPPC2L, TRAPPC6A, TRAPPC8, TRIM16, TRIM25, TRIM37, TRIM46, TRIM55, TRIM63,
TRIM68, TRIP6, TRMT1, TRMT10A, TRMT5, TRMT6, TRPM7, TRUB2, TSACC, TSC1, TSC22D4, TSLIG1, TSPYL1, TSR1, TSR2, TSR3, TTC13, TTC21A, TTC3, TTC32, TTC33, TTC39A, TTC7A, TTI2, TTLL11,
TUBA1B, TUG1, TWNK, TXLNA, TXLNG, TXN2, TXNDC12, TXNDC16, TXNDC5, TXNDC9, TXNIP, TYMS, U2AF1L4, U2AF2, U2SURP, UAP1L1, UBA6, UBALD1, UBAP2, UBAP2L, UBB, UBE2B, UBE2F, UBE2Q1, UBE4B,
UBFD1, UBN1, UBQLN4, UBR5, UBTD1, UBXN1, UBXN11, UBXN4, UBXN6, UNC45B, UQCC5, UQCRQ, URGCP, UROD, UROS, USO1, USP15, USP16, USP2, USP27X, USP28, USP31, USP32, USP36, USP38,
USP5, USPL1, UTP14A, UTP18, UTP20, UTP23, UVRAG, VAC14, VAPA, VARS1, VAT1, VCP, VDAC1, VDAC2, VGF, VMA12, VMA21, VMA22, VPS11, VPS16, VPS18, VPS26A, VPS26C, VPS33A, VPS35,
VPS37B, VPS37C, VPS41, VPS50, VPS8, VTI1B, WARS2, WBP1L, WBP2, WDFY1, WDR12, WDR19, WDR36, WDR38, WDR4, WDR43, WDR62, WDR7, WDR77, WDR81, WDR89, WDSUB1, WEE1, WIPF2, WIPI1,
WLS, WWP2, XPNPEP3, XPOT, XRN2, XRRA1, XTBD1, YAF2, YAP1, YBX1, YBX2, YPEL2, YPEL5, YTHDF1, YWHAB, YWHAG, ZBED3, ZBED6, ZBTB1, ZBTB10, ZBTB11, ZBTB21, ZBTB24, ZBTB25, ZBTB26,
ZBTB40, ZBTB5, ZC2HC1C, ZC3H11A, ZC3H3, ZC3H4, ZCCHC7, ZCWPW1, ZDHHC1, ZDHHC16, ZFP62, ZFR, ZFYVE1, ZFYVE26, ZGPAT, ZHX2, ZMYND12, ZMYND8, ZNF292, ZNF318, ZNFX1, ZNRD2, ZNRF2, ZSWIM4, ZSWIM8,
ZYX, ZZZ3
